BIOCARTA_RANMS_PATHWAY
Mus musculus, MSigDB 2026.2.Mm, BioCarta pathways

Role of Ran in mitotic spindle regulation. One of the central features of mitotic cell division is the formation of the spindle that segregates chromosomes into each daughter cell. Chromosomes are not just passengers along for a ride with the spindle, but active participants in the nucleation and stabilization of spindle microtubules in their near vicinity. The ras-like GTPase Ran that regulates nucleocytoplasmic transport through the nuclear pore complex (NPC) during interphase also regulates the formation of the mitotic spindle. Ran plays a similar role in each of these processes, regulating downstream signaling pathways in a differential manner based on whether GDP or GTP is bound. Like other GTPases, the inherent GTPase activity of Ran is regulated by GTPase activating proteins (GAPs) and by exchange factors. An exchange factor that stimulates nucleotide exchange by the Ran GTPase is RCC1, which binds to chromatin in both interphase and mitosis. While RCC1 helps RAN drive transport between the nucleus and cytoplasm during interphase, the localization of RCC1 on chromatin during mitosis localizes Ran-GTP near chromosomes, localizing microtubule formation in these regions. Ran-BP1 and Ran-GAP1 stimulate GTP hydrolysis by Ran, converting it back to Ran-GDP further away from chromosomes. Aster promoting activities (APA) and the importin-alpha and importin-beta proteins involved with Ran in nucleocytoplasmic transport are also involved in mitotic spindle formation. Aster promoting activities stabilize microtubules during spindle formation, but binding of importins to APA neutralizes their activity in forming microtubules. The importins bind to APA when far from the chromosomes, where Ran-GDP predominates, but Ran-GTP near chromosomes causes importins to release APA factors including Tpx2 and NuMa, allowing them to stimulate microtubule formation. Tpx2 interacts with the microtubule motor protein Xklp2 and also activates the Aurora A mitotic kinase, required for spindle formation. In addition to regulating spindle formation, Ran may also help reform the nuclear envelope after cell division and may use a similar mechanism to regulate other cellular processes.

Members (9):
Tpx2, Aurka, Kif15, Kpna2, Ran, Rcc1, Ranbp1, Kpnb1, Rangap1
